Organism: Xenopus tropicalis
Source: Gene Ontology annotations
Aspect: biological process
Evidence codes: IBA biological aspect of ancestor; IEA electronic annotation; ISS sequence or structural similarity

Genes annotated directly (6):
- vps50 (VPS50 EARP/GARPII complex subunit): acts upstream of or within, IEA | involved in, IBA
- vps35l (VPS35 endosomal protein sorting factor like): acts upstream of or within, IEA | involved in, IBA
- eipr1 (EARP complex and GARP complex interacting protein 1): acts upstream of or within, ISS
- rab14 (RAB14, member RAS oncogene family): acts upstream of or within, IEA
- vps29 (VPS29 retromer complex component): acts upstream of or within, ISS
- vps51 (VPS51 GARP complex subunit): acts upstream of or within, ISS

Genes annotated directly: involved in, IBA (38):
rab11fip4l, snx17, LOC101731603, ehd1, vps52, arl4c, snx27, ehbp1, snx7, rab12, vamp4, dennd1a, snx30, micall2, washc1, rab35, rab23, rab37, rab27a, snx12, hgs, ehd4, ehd3, snx31, micall1,
rab11fip4, rab13, ehd2, rab11fip3, lmtk2, rab8b, snx3, rab27b, dennd1c, ehbp1l1, rab8a, ptpn23, rab35l

Further genes annotated to more specific terms (9):
- grip1 (glutamate receptor interacting protein 1)
- grip2 (glutamate receptor interacting protein 2)
- trarg1 (trafficking regulator of GLUT4 (SLC2A4) 1)
- erbin (apurinic/apyrimidinic endodeoxyribonuclease 1)
- lrrc1 (leucine rich repeat containing 1)
- scrib (scribbled planar cell polarity protein)
- vps35 (VPS35 retromer complex component)
- lrrc7 (leucine rich repeat containing 7)
- rab11a (RAB11A, member RAS oncogene family)

GO term: endocytic recycling
The directed movement of membrane-bounded vesicles from endosomes back to the plasma membrane, a trafficking pathway that promotes the recycling of internalized transmembrane proteins.
Identifier: GO:0032456
Synonyms: retrograde transport, endosome to plasma membrane
Parent terms: is a endosomal transport; is a vesicle-mediated transport to the plasma membrane
Child terms with annotated genes: endosome to plasma membrane protein transport (9)
